microRNA set: NIN
Species: Homo sapiens
Database: miEAA, NPInter mature

microRNAs (55):
hsa-miR-3156-5p, hsa-miR-4262, hsa-miR-144-3p, hsa-miR-107, hsa-miR-125a-3p, hsa-miR-181c-3p, hsa-miR-4266, hsa-miR-590-3p, hsa-miR-103a-2-5p, hsa-miR-520h, hsa-miR-628-3p, hsa-miR-1303, hsa-miR-466, hsa-miR-34b-3p, hsa-miR-512-3p, hsa-miR-607, hsa-miR-664a-3p, hsa-miR-199a-3p, hsa-miR-4263, hsa-miR-195-3p, hsa-miR-424-3p, hsa-miR-2053, hsa-miR-1468-5p, hsa-miR-520f-3p, hsa-miR-9-3p,
hsa-miR-4310, hsa-miR-199b-3p, hsa-miR-875-3p, hsa-miR-15b-3p, hsa-miR-497-3p, hsa-miR-181b-5p, hsa-miR-520g-3p, hsa-miR-374b-3p, hsa-miR-125b-1-3p, hsa-miR-3129-5p, hsa-miR-579-3p, hsa-miR-7-2-3p, hsa-miR-493-3p, hsa-miR-568, hsa-miR-410-3p, hsa-miR-140-3p, hsa-miR-3160-3p, hsa-miR-181a-3p, hsa-miR-15a-3p, hsa-miR-3143, hsa-miR-643, hsa-miR-670-3p, hsa-miR-181d-5p, hsa-miR-16-1-3p, hsa-miR-545-3p,
hsa-miR-3180-3p, hsa-miR-1915-3p, hsa-miR-1208, hsa-miR-4319, hsa-miR-642a-5p
